Gene class: Brain expression cluster 24: Neurons - Mixed function
Species: Homo sapiens
Database: Human Protein Atlas

Genes (192):
EFHD2, ADD2, XCL1, NPR2, PKP3, SLC43A2, EXOC7, USP17L27, C1orf21, ATP2C2, LARP4B, GRM2, TUBB2A, TRAPPC2, GLS, CCDC34, RERG, OPRD1, KIF3C, LAMP5, IGF1, LHFPL4, AQP12B, FABP3, KCNQ5,
ELAVL4, OR13D1, PLK4, LY6K, MAPK8IP2, SMYD5, ARID3C, PPP1R14C, EFNA4-EFNA3, SHISA9, EPHA3, AP3S1, TDRD5, POTED, XXYLT1, RANGAP1, ATP6V1A, MYRIP, MEAK7, TPRG1L, MAP2K4, TTLL12, USP17L1, IQGAP3, VWA7,
EFCC1, GPRASP3, KISS1R, SH3BGRL2, USP17L24, KLHL35, MYO15A, GPC5, QRFPR, ABCA3, STMN3, RAB40AL, USP17L30, P2RX6, BID, IGKV1D-17, PTPRU, MPPED2, LYLDT1, HAPLN1, BEAN1, APBA1, LRSAM1, GNRHR, RHOV,
NAPB, ZNRF1, ULK3, ABCC8, DNAJC30, OR2M5, SSTR1, USP17L25, RBMXL3, ARMH4, BHLHA9, P2RX5, ZER1, HGF, TIMCC, DRD5, KLHDC9, ZNF623, USP35, EFR3B, SPRYD3, PIP5KL1, SLC29A1, ACSM4, SLC5A4,
FERD3L, SLIT3, USP17L22, FHOD3, USP17L15, USP17L29, LBHD2, POLR3A, SOHLH1, MACROD1, TAFA1, FAM246A, CAPN12, NR5A2, ANP32D, HMGCR, KLC1, VEGFD, RNFT2, ZC3H7B, FOXD4L4, SLC26A8, APOL2, DCAF4, MROH1,
TMPRSS11A, KLK5, KLK7, NETO2, FAM174B, MECR, GGH, PACSIN1, SMIM39, OR13F1, ZNF554, AP3B2, ANKRD62, BMERB1, BEND5, PANX2, CRYGD, IZUMO3, NAGS, LTBP4, ROBO2, USP17L28, OR13C9, BICDL2, MAP6,
CALHM1, NDRG4, FAM161B, GJD2, KCNC4, RGS6, FLOT2, ALDOA, OR2M2, USP17L2, ECM1, OR13C3, MESP2, RAB24, SYT10, SPATA31H1, PPP3R2, DOK6, USP17L26, TMEM97, DPP6, CCDC127, PGAM4, NAT10, CACNA1I,
HS3ST4, OPRK1, ZC2HC1A, PRSS3, INPP4A, IL36R, ALDOC, EPDR1, MDGA2, SPTAN1, EFR3A, NOS1, ENSG00000266202, FILIP1L, OR13C4, TMEM74B, ADARB1
